Gene set: Pleural Tuberculosis
Species: Homo sapiens
Database: Enrichr library DisGeNET
Set type: genes associated with a disease
Resource: https://www.disgenet.org

Genes (32):
- IL18 (interleukin 18)
- CFP (complement factor properdin)
- TNF (tumor necrosis factor)
- IL2RA (interleukin 2 receptor subunit alpha)
- CCR4 (C-C motif chemokine receptor 4)
- RHOF (ras homolog family member F, filopodia associated)
- CCL5 (C-C motif chemokine ligand 5)
- CCL2 (C-C motif chemokine ligand 2)
- IFNG (interferon gamma)
- B2M (beta-2-microglobulin)
- CXCL8 (C-X-C motif chemokine ligand 8)
- IL1RN (interleukin 1 receptor antagonist)
- ADA (adenosine deaminase)
- FHIT (fragile histidine triad diadenosine triphosphatase)
- TP53 (tumor protein p53)
- SLC11A1 (solute carrier family 11 member 1)
- CCR5 (C-C motif chemokine receptor 5)
- RNF34 (ring finger protein 34)
- HLA-B (major histocompatibility complex, class I, B)
- CCL8 (C-C motif chemokine ligand 8)
- ISG20 (interferon stimulated exonuclease gene 20)
- NCAPG2 (non-SMC condensin II complex subunit G2)
- IL10 (interleukin 10)
- SOCS3 (suppressor of cytokine signaling 3)
- ESAT (esterase activator)
- LTA4H (leukotriene A4 hydrolase)
- PEPD (peptidase D)
- FOXP3 (forkhead box P3)
- MT1JP (metallothionein 1J, pseudogene)
- CXCR3 (C-X-C motif chemokine receptor 3)
- TGFB1 (transforming growth factor beta 1)
- HSD11B1 (hydroxysteroid 11-beta dehydrogenase 1)
